Organism: Homo sapiens
Source: Harmonizome dataset GO Biological Process Annotations 2015
Set type: biological process

Genes (11):
ADCYAP1R1, GPER1, HRH1, LHCGR, MAS1, P2RY1, PLEK, POU1F1, PTH1R, PTK2B, SNCA

Set: regulation of inositol phosphate biosynthetic process
Any process that modulates the rate, frequency or extent of inositol phosphate biosynthesis. Inositol phosphate biosynthetic processes are the chemical reactions and pathways resulting in the formation of an inositol phosphate, 1,2,3,4,5,6-cyclohexanehexol, with one or more phosphate groups attached. (Gene Ontology, GO_0010919)
Link: http://amigo.geneontology.org/amigo/term/GO:0010919
